regulation of ossification
Homo sapiens, Harmonizome dataset GO Biological Process Annotations 2025

Any process that modulates the frequency, rate or extent of bone formation. (Gene Ontology, GO_0030278)

Link: http://amigo.geneontology.org/amigo/term/GO:0030278
Set type: biological process
Association: gene-biological process associations from curated gene annotations
Measurement: association by literature curation

Genes (45):
ACVR1, ACVR1B, ACVR2B, AHSG, ANKH, BMP2, BMP2K, BMP3, BMP4, BMPR2, CCDC134, CCN3, CHSY1, CORIN, CYP27B1, DDR2, DKK1, ECM1, ENPP1, GDF10, KREMEN2, MDK, MEF2C, NBR1, NELL1,
NOTCH1, NOTUM, PTN, PTPN11, RBPJ, S1PR1, SFRP1, SGMS2, SMAD2, SMAD3, SMAD6, SOST, SOX11, SOX9, TENT5A, TMEM53, TWIST1, TXLNG, WNT5A, ZBTB16
